Organism: Homo sapiens
Source: Enrichr library Jensen COMPARTMENTS
Set type: proteins located in a subcellular compartment
Resource: http://compartments.jensenlab.org/

Genes (758):
HDAC1, DYNLL1, H2BC17, TERB1, H2AC20, RNF138, RRP1B, BUB3, RING1, GATAD2B, MAJIN, H2AC21, APC, TERF2IP, H2BC18, CEBPB, CDKN2A, CENPF, H3C7, DYNLT3, MBD4, SKA1, KAT2B, CREBBP, H2AB3,
SKA2, H4C5, CENPA, CENPV, CBX3, SKA3, NCOA3, CENPO, JUN, H4C6, SFR1, MIS12, POLA2, SMARCD2, PPP1R12A, H4C16, CENPU, SEPTIN2, PLK2, SINHCAF, SMARCB1, SMARCAD1, NUP85, NCOR2, MIS18A,
TRAPPC12, CHAF1A, ERCC6L, ING3, BIRC5, PARPBP, H2AP, CDK2, H1-5, RB1, APTX, ESCO1, ZWINT, NSL1, H3C12, FOXC1, FBXO28, KLF4, RNF20, CSNK2A1, H1-2, DMAP1, CENPW, BAHCC1, RAD18,
SSB, HMBOX1, KDM1A, H2AC11, USP3, KAT8, H2AC18, TNP2, ARRB1, NUP37, IRF1, SP1, H2AC1, TONSL, BCAS3, STAT1, SEPTIN6, TERF1, GATA3, SYCE1, H3-5, H2BC9, PADI2, SUDS3, PPP2R5A,
PKHD1, XRCC6, SLF1, STAG2, TCF12, SYCP2, TFIP11, GPATCH11, GINS1, SETX, PARK7, HORMAD1, DYNC1I1, H3C2, H2AC7, CLASP1, HJURP, CENPS, RFX3, RAD9A, RAD51C, PML, SOX18, HMGA1, LDB1,
JMJD1C, MXD1, KNL1, ENC1, NUP133, H3C11, PHF1, FOXD3, H2AC13, DNMT1, KIF2C, H2BC7, NSMCE1, H2BC26, RAD1, UBR2, TP53BP1, STAT6, PHC2, H4C15, SIN3A, HMGN1, CREB1, HMGN4, DCLRE1B,
PRPF19, RBBP4, BAZ1B, MSH5, NEK2, FLNA, RARA, POT1, BAZ2A, H4C9, DPY30, TERT, NR1D1, SIRT6, AURKA, AKAP8L, NUP107, SMAD3, CHD5, DCLRE1A, PELP1, HIC1, E2F4, NFRKB, UBE2I,
SETD1A, KIF2B, NCAPG, INO80E, DLX5, POLR3D, NSMCE2, RAD9B, TRPS1, NHP2, REPIN1, SCMH1, MCRS1, MBD6, DYDC2, H3C6, STAG3, MBD1, EME1, BEND3, H4C7, DCLRE1C, NAT10, RAD50, NUF2,
H3C4, CAPN2, DCTN5, H1-8, POLD4, TNP1, PRM1, SLX1A, TRIM28, RAD51B, EID3, PPP2R5C, RAD51D, KDM3B, PPP2CB, SYN1, KDM4A, RPA4, DNMT3A, H2AZ2, RFC1, DCTN3, KMT5C, CHEK1, MED1,
CENPI, DSN1, H1-3, PCNA, ARID1A, CTC1, CDK1, H2AC12, H2BC15, CENPP, PDS5A, L3MBTL1, RARG, MECP2, SKIC3, MEN1, KNTC1, DSCC1, SUMO1, MEF2A, SMC6, TERB2, HUS1, TRNP1, H3C15,
CDCA5, SMARCC2, MCMBP, EME2, ACTR5, GABPA, NSMCE4A, TNRC18, TIPIN, BLM, CLIP1, TBP, APLF, KASH5, H2BW2, TAF1, TFPT, ELL, H2AC14, WAPL, PAXX, MEAF6, XPO1, H4C12, CENPT,
MUC1, PPP1CC, REC8, SP100, RNF2, CBX2, DDX11, SMC1A, SMC5, MAEL, MAU2, H4C2, RANGAP1, SRF, SMC1B, SMAD2, SLX4, ACTB, POLE3, ATF2, H1-4, MYBL2, INO80C, CENPL, NUP43,
H4C1, TEX11, SPO11, CHAMP1, NSMCE3, GAR1, SMARCC1, HORMAD2, RPA3, SHPRH, NCOA1, CBX5, NGDN, TAF5, AURKC, NFATC1, TP63, H4C3, MSH6, KDM3A, THRB, DDB1, RPA1, UBE2A, WDR82,
KANSL1, SPI1, RFC3, FAM111A, TPR, CALCOCO1, DOT1L, RUNX2, YY1, ECD, BAHD1, DNTT, NEDD4, FBH1, H2BC13, ACD, MORF4L1, ACTL6A, CENPN, PARP3, ERCC4, EHMT2, ALKBH1, PURB, SIRT1,
SMARCE1, SIN3B, SYCP1, PINK1, KMT5B, AR, H3C10, PRM2, H2AX, SGO2, HAT1, STAT3, SLF2, MLH3, DDX6, SUN2, MYOD1, KIF18A, H2BC1, CBX6, ITGB3BP, RNF168, EZH2, ORC3, ESR1,
H3-3A, SUGT1, PRM3, ZW10, MBD3, MCM5, RAD51, H2BC11, KNSTRN, SLX1B, IKZF1, DCTN2, APEX1, PRKDC, POLR3G, AURKB, PHOX2A, NCAPD3, PSEN1, CNOT12, EXOSC4, ZWILCH, DCTN1, MIS18BP1, RFC5,
WDR43, HUS1B, MCM7, CHTF8, STN1, MAD2L1, CFDP1, MBD5, SUZ12, SNAI2, HNRNPK, ASH2L, SMG6, HLCS, HMGA2, HTRA2, ZC3H8, MIXL1, PHOX2B, PPARD, BRD8, NUFIP1, ANAPC16, H3-4, H1-1,
SKIC8, KAT6B, NABP2, POLD3, MSH2, TAF4, NCAPH, TEN1, RELA, MCM6, H2AC17, DFFA, H2BC10, ORC1, CHRAC1, H3C8, ETV3, PMF1, NCAPD2, SFPQ, SMAD4, MAF, EXOSC10, CENPK, ANP32E,
ZNF207, RAD21, H3-3B, IRF4, EXOSC5, RPA2, UCHL5, COPS9, H2AC8, HMGN2, JUNB, ATRX, MKI67, H1-0, CCNB1, NFATC2, BUB1, TOP1, TCF7, TCP1, SYCE1L, H1-7, PHF12, ING2, H2AZ1,
CENPM, TCF4, RAD17, SETD3, POU4F1, SPC25, CTCF, PSEN2, SWI5, ZMIZ2, RUVBL2, GINS4, SCRT2, ASXL1, SIRT2, CITED2, ZNHIT1, CLASP2, CBX7, XRCC3, DMC1, BOD1L2, TNKS2, TP73, MTA2,
SMC4, PPP2R1A, SMC3, MPHOSPH8, RXRA, PTGES3, LRWD1, H2BC21, SYCE2, KLF1, RUVBL1, KIF22, ERCC1, HR, H2AC4, POLE2, PLK1, POLA1, PRIM1, H2BC6, INCENP, RNF212B, AHCTF1, H2AB1, NDE1,
CDC45, LIG4, SS18L1, SMARCA4, H3C1, H2BC5, ZSCAN4, SETMAR, RUNX3, PPP2CA, CHD4, CENPH, CKAP5, MCM2, HSPA2, EXOSC3, PMS1, ESCO2, SGO1, H2BC14, RNF212, UBE2B, EED, SUMO3, AFF4,
DNA2, TIMELESS, UBE2U, RNF8, H2AC6, NIPBL, CCAR2, BUB1B, PLCB1, P3H4, ORC5, RASSF2, FKBP6, XRCC5, FEN1, POGZ, SPDL1, MCM4, RRP8, H1-6, CTR9, PPP1R10, TERF2, H4C14, SMARCAL1,
VCP, TCF3, CSNK1A1, H2BC3, PIF1, CENPQ, SYCP3, DFFB, SPOUT1, NSMF, DAXX, STAG1, CCND2, NR1H3, MCM3, HP1BP3, CDC73, H4C11, NOAZFP, H2AC25, BRMS1, PPARGC1A, GINS2, MMS22L, CENPB,
WDR81, CBX8, H2BW1, WRN, NPM2, H2BC12, ORC6, TMPO, H3C3, CCNB1IP1, FMR1, BRCA2, SNW1, WBP2, H2AJ, SMARCA2, PCGF2, DYDC1, SUPT6H, HDAC2, JUND, NFE2L2, TINF2, RAD51AP1, BOD1,
BRMS1L, CHAF1B, NDC80, NRIP1, MLH1, MCM10, HIRA, ORC4, CENPE, PAX6, CDCA8, TP53, H2AC16, H2BC4, RBMX, HNRNPC, MAGED1, DVL3, KAT2A, UPF1, PSIP1, INO80, TTC21B, MACROH2A1, NR1H4,
PIWIL2, KAT5, DCTN6, TBXT, TELO2, FOXH1, MYCN, DHX36, BRCA1, ICE2, XRCC2, SUV39H1, MRE11, KDM4C, RFC4, RIF1, MAD1L1, TRIM24, HELLS, TEX14, DPF2, STRA13, RNF40, ICE1, H4C13,
HMGN5, PHF2, UVRAG, HAND2, CBX1, POLE, PAWR, KLHDC3, CDK4, RAD21L1, NUCKS1, TNKS, PARP1, NACC2, H4C4, RCC2, SALL4, NABP1, SPAG5, RCC1, SEH1L, ACTR8, HSF1, HMGN3, PINX1,
SEPTIN7, CHTF18, NBN, EP400, DYNC1LI1, H4C8, MTBP, POLD1, ANKRD2, MBD2, ASF1B, CTNNB1, SATB1, RFC2, ZNF276, TRRAP, UHRF2, SPC24, ORC2, TTK, NCOR1, CENPC, NUDCD2, TAL1, E2F1,
SMARCD3, SIRT7, MACROH2A2, NDEL1, PURA, KDM4D, TEP1, SALL1, RNF169, SYCE3, HELB, PHF6, HMGB2, TOX4, NASP, ZRANB3, POLE4, TEX12, KAT6A, TCF7L2, SUV39H2, PAFAH1B1, PDS5B, SMC2, H1-10,
OIP5, IPO4, INO80B, ASF1A, ANKRD17, SAP130, H2AC15, H2BC8

Set: Chromosomal part
